Phenotype: decreased grooming behavior
Species: Mus musculus
Database: Mouse Genome Informatics, Mammalian Phenotype annotations of single-gene genotypes
Description: reduced amount of time spent cleaning and/or keeping outward appearance tidy (self, mate or offspring)
Identifier: MP:0001442
Synonyms: decreased grooming behaviour; reduced grooming behavior; reduced grooming behaviour
Parent terms: is a abnormal grooming behavior

Genes whose perturbation gives this phenotype (29):
- Espn (espin): Espn<je>/Espn<je> PMID:5955164
- Grn (granulin): Grn<tm1.1Geno>/Grn<tm1.1Geno> PMID:22733568
- Gpr88 (G-protein coupled receptor 88): Gpr88<tm1.2Ics>/Gpr88<tm1.2Ics> PMID:26188600
- Cplx2 (complexin 2): Cplx2<tm1Bros>/Cplx2<tm1Bros> PMID:12915444
- Otc (ornithine transcarbamylase): Otc<spf>/Y PMID:8750014
- En2 (engrailed 2): En2<tm1Alj>/En2<tm1Alj> PMID:16935268
- Pth2r (parathyroid hormone 2 receptor): Pth2r<tm1.1Tbu>/Pth2r<tm1.1Tbu> PMID:28890271
- Ckmt1 (creatine kinase, mitochondrial 1, ubiquitous): Ckmt1<tm2Bew>/Ckmt1<tm2Bew> PMID:14977190
- Crhr2 (corticotropin releasing hormone receptor 2): Crhr2<tm1Mpsp>/Crhr2<tm1Mpsp> PMID:10742107
- Cckbr (cholecystokinin B receptor): Cckbr<tm1Tom>/Cckbr<tm1Tom> PMID:15325774
- Brinp1 (bone morphogenic protein/retinoic acid inducible neural specific 1): Brinp1<tm1.1Pib>/Brinp1<tm1.1Pib> PMID:27042284
- Oxt (oxytocin): Oxt<tm1Wsy>/Oxt<tm1Wsy> PMID:9181490
- Adcyap1 (adenylate cyclase activating polypeptide 1): Adcyap1<tm1Aba>/Adcyap1<tm1Aba> PMID:11687615
- cir (circling): cir/cir PMID:11924819
- Ndufs4 (NADH:ubiquinone oxidoreductase core subunit S4): Ndufs4<tm1.1Rpa>/Ndufs4<tm1.1Rpa> PMID:20534480
- Nmur2 (neuromedin U receptor 2): Nmur2<m1Hzg>/Nmur2<m1Hzg> PMID:17030627
- Drd3 (dopamine receptor D3): Drd3<tm1Dac>/Drd3<tm1Dac> PMID:8700864; Drd3<tm1Dac>/Drd3<+> PMID:8700864
- Adcy3 (adenylate cyclase 3): Adcy3<tm1Drs>/Adcy3<tm1Drs> PMID:26868444
- Selenop (selenoprotein P): Selenop<tm1Rfb>/Selenop<tm1Rfb> PMID:22487427
- Ppt1 (palmitoyl-protein thioesterase 1): Ppt1<tm1Hof>/Ppt1<tm1Hof> PMID:11717424
- ckr (chakragati): ckr/ckr PMID:14709346
- Ccdc141 (coiled-coil domain containing 141): Ccdc141<tm1.1Ygi>/Ccdc141<tm1.1Ygi> PMID:27737934
- Chrna4 (cholinergic receptor, nicotinic, alpha polypeptide 4): Chrna4<tm1Dra>/Chrna4<tm1Dra> PMID:10964949
- Pstpip2 (proline-serine-threonine phosphatase-interacting protein 2): Pstpip2<m1Bcs>/Pstpip2<m1Bcs> PMID:22646813
- Ddo (D-aspartate oxidase): Ddo<tm1Snyd>/Ddo<tm1Snyd> PMID:16525061
- Dlgap4 (DLG associated protein 4): Dlgap4<Gt(XH723)Byg>/Dlgap4<Gt(XH723)Byg> PMID:30664629
- Tmem160 (transmembrane protein 160): Tmem160<em1.1Bros>/Tmem160<em1.1Bros> PMID:34936870
- Gria2 (glutamate receptor, ionotropic, AMPA2 (alpha 2)): Gria2<tm1Rod>/Gria2<tm1Rod> PMID:8938126
- Cdh23 (cadherin related 23 (otocadherin)): Cdh23<v>/Cdh23<v> PMID:5955164
